Elevated circulating deoxypyridinoline concentration
Homo sapiens, Human Phenotype Ontology gene annotations

An increased concentration of lysyl-pyridinoline (deoxypyridinoline) cross-links in the blood circulation.

Identifier: HP:0033154
Parent terms: is a Abnormal circulating collagen degradation product concentration

Genes with this phenotype in their diseases (1):
- SERPINF1 (serpin family F member 1): osteogenesis imperfecta type 6 (OMIM:613982, 2/2)
